amylase activity
Gallus gallus, Gene Ontology annotations

Catalysis of the hydrolysis of amylose or an amylose derivative.

Identifier: GO:0016160
Parent terms: is a hydrolase activity, hydrolyzing O-glycosyl compounds
Child terms with annotated genes: alpha-amylase activity (2)
Aspect: molecular function
Evidence codes: IEA electronic annotation

Genes annotated directly (2):
- AMY1A (amylase, alpha 1A; hepatic): enables, IEA
- AMY2A (amylase, alpha 2A (pancreatic)): enables, IEA
